Phenotype: increased brain weight
Species: Rattus norvegicus
Database: Rat Genome Database, Mammalian Phenotype annotations
Description: greater than average weight of the brain
Identifier: MP:0002176
Synonyms: high brain weight
Parent terms: is a increased brain size; is a abnormal brain weight

Genes whose perturbation gives this phenotype (4):
- Cdkn1b (cyclin-dependent kinase inhibitor 1B): PMID:30893315
- Lrrk2 (leucine-rich repeat kinase 2): PMID:24244710
- Tmem67 (transmembrane protein 67): PMID:30705305
- Wwox (WW domain-containing oxidoreductase): PMID:17803050
